Organism: Homo sapiens
Source: Enrichr library Rummagene signatures
Set type: gene sets mined from supplementary tables of open-access papers
Resource: https://rummagene.com/

Labelled down (94):
ADGRL3, AHNAK, AHNAK2, CA2, CALML3, CCN4, CDH15, CEACAM1, CEACAM5, CEACAM6, CEACAM7, CEMIP, CLCN1, COMP, CPA4, CTAGE1, CTAGE15, CTAGE4, CTAGE6, CTAGE8, CTAGE9, CXCR5, CYP4F11, CYP4F12, CYP4F2,
DST, DTNA, DYNC1H1, EP400, EPCAM, ERP44, EZH1, F5, FAT1, FBN1, FBN2, FGA, FLNB, FRYL, GREB1, HECTD4, HP, HPR, IL16, IL2RA, IL33, ITGA4, KALRN, KMO, KRT15,
KRT6A, KRT6B, KRT6C, LPP, MAP1B, MDN1, MIA2, MKI67, MYCBP2, NMNAT2, NPY2R, PCSK2, PRKDC, PSG1, PSG3, PSG4, PSG6, PSG7, PSG8, PSG9, RASGRP1, SACS, SCEL, SCN3B, SERPINB7,
SLC4A8, SLC6A6, SLC8A1, SLIT1, SMAD6, SMG1, SNCG, SORL1, SVEP1, SYNE1, SYNE2, TAL1, TFF1, TOX, TRPC6, TRRAP, VAMP8, VPS45, ZBTB20

Set: PMC9418604-mmc8.xlsx-A549-Down-Gene Symbol
Study: PMC9418604
